Organism: Xenopus laevis
Source: Alliance of Genome Resources disease annotations
Evidence codes: IEA electronic annotation

Associated genes (7):
- hsd3b7.L (hydroxy-delta-5-steroid dehydrogenase, 3 beta- and steroid delta-isomerase 7 L homeolog): implicated via orthology, IEA based on HSD3B7 (Hsa)
- cxcl8a.L (C-X-C motif chemokine ligand 8a gene 1 L homeolog): marker via orthology, IEA based on CXCL8 (Hsa)
- abcb11.2.S (ATP binding cassette subfamily B member 11, gene 2 S homeolog): implicated via orthology, IEA based on ABCB11 (Hsa)
- atp8b1.S (ATPase phospholipid transporting 8B1 S homeolog): implicated via orthology, IEA based on ATP8B1 (Hsa)
- hsd3b7.S (hydroxy-delta-5-steroid dehydrogenase, 3 beta- and steroid delta-isomerase 7 S homeolog): implicated via orthology, IEA based on HSD3B7 (Hsa)
- cxcl8a.S (C-X-C motif chemokine ligand 8a gene 1 S homeolog): marker via orthology, IEA based on CXCL8 (Hsa)
- atp8b1.L (ATPase phospholipid transporting 8B1 L homeolog): implicated via orthology, IEA based on ATP8B1 (Hsa)

Further genes annotated to more specific terms (79):
- abca1.L (ATP binding cassette subfamily A member 1 L homeolog)
- abca1.S (ATP binding cassette subfamily A member 1 S homeolog)
- amacr.L (alpha-methylacyl-CoA racemase L homeolog)
- ca1.L (carbonic anhydrase I L homeolog)
- ca2.L (carbonic anhydrase 2 L homeolog)
- ca2.S (carbonic anhydrase 2 S homeolog)
- ccl5.L (chemokine (C-C motif) ligand 5 L homeolog)
- ccl5.S (chemokine (C-C motif) ligand 5 S homeolog)
- cdkn1a.L (cyclin-dependent kinase inhibitor 1A L homeolog)
- cdkn1a.S (cyclin-dependent kinase inhibitor 1A S homeolog)
- cpeb4.L (cytoplasmic polyadenylation element binding protein 4 L homeolog)
- cpeb4.S (cytoplasmic polyadenylation element binding protein 4 S homeolog)
- ctla4.L (cytotoxic T-lymphocyte associated protein 4 L homeolog)
- ctla4.S (cytotoxic T-lymphocyte associated protein 4 S homeolog)
- entpd2.L (ectonucleoside triphosphate diphosphohydrolase 2 L homeolog)
- entpd2.S (ectonucleoside triphosphate diphosphohydrolase 2 S homeolog)
- fas.S (Fas cell surface death receptor S homeolog)
- foxp3.L (forkhead box P3 L homeolog)
- foxp3.S (forkhead box P3 S homeolog)
- hamp.L (hepcidin 1 L homeolog)
- hamp.S (hepcidin 1 S homeolog)
- hdac3.S (histone deacetylase 3 S homeolog)
- ifng.L (interferon gamma L homeolog)
- ifng.S (interferon gamma S homeolog)
- il10.L (interleukin 10 L homeolog)
- il10.S (interleukin 10 S homeolog)
- il18.L (interleukin 18 gene 1 L homeolog)
- il18.S (interleukin 18 gene 1 S homeolog)
- il1b.L (interleukin 1 beta L homeolog)
- il1b.S (interleukin 1 beta S homeolog)
- il6.L (interleukin 6 L homeolog)
- il6.S (interleukin 6 S homeolog)
- jag1.L (jagged 1 L homeolog)
- jag1.S (jagged 1 S homeolog)
- krt18.3.L (keratin 18, gene 3 L homeolog)
- krt18.3.S (keratin 18, gene 3 S homeolog)
- krt18.L (keratin 18, type I, gene 1 L homeolog)
- krt18.S (keratin 18, type I, gene 1 S homeolog)
- lbr.L (lamin B receptor L homeolog)
- lbr.S (lamin B receptor S homeolog)
- lep.L (leptin L homeolog)
- lep.S (leptin S homeolog)
- lepr.L (leptin receptor L homeolog)
- lepr.S (leptin receptor S homeolog)
- muc2.L (mucin 2, oligomeric mucus/gel-forming L homeolog)
- myo5b.L (myosin VB L homeolog)
- myo5b.S (myosin VB S homeolog)
- notch2.L (notch 2 L homeolog)
- notch2.S (notch 2 S homeolog)
- nr1h4.L (nuclear receptor subfamily 1 group H member 4 L homeolog)
- nr1h4.S (nuclear receptor subfamily 1 group H member 4 S homeolog)
- nr3c1.L (nuclear receptor subfamily 3 group C member 1 L homeolog)
- nr3c1.S (nuclear receptor subfamily 3 group C member 1 S homeolog)
- nup62.L (nucleoporin 62kDa L homeolog)
- pskh1.S (protein serine kinase H1 S homeolog)
- rela.L (RELA proto-oncogene, NF-kB subunit L homeolog)
- rela.S (RELA proto-oncogene, NF-kB subunit S homeolog)
- sell.L (selectin L L homeolog)
- sell.S (selectin L S homeolog)
- slc51a.L (solute carrier family 51 member A L homeolog)
- slc51a.S (solute carrier family 51 member A S homeolog)
- sod2.L (superoxide dismutase 2 L homeolog)
- sod2.S (superoxide dismutase 2 S homeolog)
- stat4.L (signal transducer and activator of transcription 4 L homeolog)
- tjp2.L (tight junction protein 2 L homeolog)
- tjp2.S (tight junction protein 2 S homeolog)
- tlr9.L (toll like receptor 9 L homeolog)
- tnf.L (tumor necrosis factor L homeolog)
- tnf.S (tumor necrosis factor S homeolog)
- usp53.L (ubiquitin specific peptidase 53 L homeolog)
- usp53.S (ubiquitin specific peptidase 53 S homeolog)
- utp4.L (UTP4 small subunit processome component L homeolog)
- utp4.S (UTP4 small subunit processome component S homeolog)
- vdr.L (vitamin D receptor L homeolog)
- vdr.S (vitamin D receptor S homeolog)
- vegfa.L (vascular endothelial growth factor A L homeolog)
- vegfa.S (vascular endothelial growth factor A S homeolog)
- vps33b.L (vacuolar protein sorting 33 homolog B L homeolog)
- zfyve19.L (zinc finger FYVE domain containing 19 L homeolog)

Disease: intrahepatic cholestasis
A cholestasis characterized by impairment of the bile flow caused by obstruction located in liver.
Identifier: DOID:1852
Synonyms: intrahepatic bile duct obstruction; Intrahepatic Biliary Stases; Intrahepatic Biliary Stasis; intrahepatic cholestases; neonatal intrahepatic cholestasis
Parent terms: is a cholestasis; is a liver disease
Child terms with annotated genes: progressive familial intrahepatic cholestasis (16); intrahepatic cholestasis of pregnancy (5); benign recurrent intrahepatic cholestasis (3); congenital bile acid synthesis defect 4 (1); primary biliary cholangitis (62); Alagille syndrome (4)
